Organism: Homo sapiens
Source: miEAA, NPInter precursor

microRNAs (10):
hsa-mir-107, hsa-mir-122, hsa-mir-148a, hsa-mir-148b, hsa-mir-150, hsa-mir-421, hsa-mir-448, hsa-mir-6807, hsa-mir-6838, hsa-mir-98

microRNA set: SNHG7
